GO term: response to hormone
Species: Xenopus tropicalis
Database: Gene Ontology annotations
Description: Any process that results in a change in state or activity of a cell or an organism (in terms of movement, secretion, enzyme production, gene expression, etc.) as a result of a hormone stimulus.
Identifier: GO:0009725
Synonyms: response to hormone stimulus
Parent terms: is a response to endogenous stimulus; is a response to chemical
Child terms with annotated genes: cellular response to hormone stimulus (141); response to prostaglandin (2); response to peptide hormone (74); response to estrogen (2); response to leptin (3); response to steroid hormone (27); response to thyroid hormone (2)
Aspect: biological process
Evidence codes: IBA biological aspect of ancestor; ISS sequence or structural similarity

Genes annotated directly (1):
- foxc2 (forkhead box C2): acts upstream of or within, ISS

Genes annotated directly: involved in, IBA (5):
- por (P450 (cytochrome) oxidoreductase)
- timp1 (TIMP metallopeptidase inhibitor 1)
- timp2 (TIMP metallopeptidase inhibitor 2)
- timp3 (TIMP metallopeptidase inhibitor 3)
- timp4 (TIMP metallopeptidase inhibitor 4)

Further genes annotated to more specific terms (151):
pik3r2 LOC116407844 thrb jund insr tyk2 irs1 ramp2 pkm dennd4c insrr cyp27a1 fshr irs2 rxfp1 agtrap adipor1 stat6 esr2 grb14 stat3.2 gpr22l cav2 gpr19 gnrhr
rwdd1 gper1 gpr22 slc2a1 lhcgr appl1 rps6kb1 lep LOC100494633 nr5a1 insig2 jund.2 pparg pdk4 pik3r3 ncoa3 pik3r1 oxtr crhbp rxrb rara nr3c2 sstr2 ppara avpr2
jun rxfp2 sstr5 irs4 zfp36l2 lpin1 sstr4 slc39a14 c2cd5 bcar3 nr4a1 grb2 avpr1a qrfprl2 qrfpr cyp11a1 ptger4 anxa1.3 anxa1 cyp27a1.3 ramp1 ppard jak1 anxa1.2 ostn
crhr1.2 ncoa1 LOC101731070 il17d mtcl2 rxrg lpin3 abhd2 rarg pklr rxra src rarb tshr agt lpin2 cyp27c1 foxo1 trh pck1 jak3 thra agrp cyp24a1 jak2
nr1d2 LOC100498409 stxbp4 nr4a3 cdyl2 npffr2 ube3a akt2 pck2 stat1 avpr1b LOC108648264 med1 ghsr syap1 stat2 akt1 ar insig1 LOC100498032 gsk3b pdpk1 nr3c1 LOC100494508 nr5a2
igf1r pgr LOC100496967 mlnr stat3 gsk3a med1l nr1d1 gnrhr2/nmi socs7 adipor2 paqr8 esr1 trarg1 junb grb10 stat5b avpr2c gh2 prtg ptger2 bglap tbc1d4 trip4 stat4
LOC101733830
